Organism: Homo sapiens
Source: DisGeNET, all sources
Class: Disease or Syndrome

Score 0.1 to 0.3 (1):
SHANK3

Score below 0.1, mostly text-mined (6):
- CSF2 (colony stimulating factor 2)
- GRM5 (glutamate metabotropic receptor 5)
- IGF1 (insulin like growth factor 1)
- LAMC2 (laminin subunit gamma 2)
- PSD (pleckstrin and Sec7 domain containing)
- PNPLA3 (patatin like domain 3, 1-acylglycerol-3-phosphate O-acyltransferase)

Disease: POLYDACTYLY, POSTAXIAL, WITH PROGRESSIVE MYOPIA
UMLS: C1868117
